Organism: Homo sapiens
Source: miEAA, GO Annotations indirect mature

microRNAs (20):
hsa-miR-205-5p, hsa-miR-30c-5p, hsa-miR-124-3p, hsa-miR-30b-5p, hsa-miR-1184, hsa-miR-1205, hsa-miR-30e-5p, hsa-miR-155-5p, hsa-miR-4760-3p, hsa-miR-510-3p, hsa-miR-5007-3p, hsa-miR-30a-5p, hsa-miR-889-3p, hsa-miR-1-3p, hsa-miR-98-5p, hsa-miR-3121-3p, hsa-miR-17-3p, hsa-miR-3158-5p, hsa-miR-30d-5p, hsa-miR-3163

microRNA set: regulation of aspartic-type endopeptidase activity involved in amyloid precursor protein catabolic process (GO:1902959)
